Organism: Mus musculus
Source: Gene Ontology annotations
Aspect: molecular function
Evidence codes: IBA biological aspect of ancestor; IDA direct assay; IEA electronic annotation; ISO sequence orthology; ISS sequence or structural similarity

Genes annotated directly (11):
- Bag6 (BCL2-associated athanogene 6): enables, IDA PMID:20713601
- Psme4: enables, IEA
- Psmf1: enables, IEA; ISS; ISO
- Psmg1: enables, IDA PMID:20498273; IBA
- Rad23a (RAD23 homolog A, nucleotide excision repair protein): enables, IBA
- Rad23b (RAD23 homolog B, nucleotide excision repair protein): enables, IBA
- Ubac1 (ubiquitin associated domain containing 1): enables, ISS; IEA; ISO
- Ubd (ubiquitin D): enables, IEA; ISS; IBA; ISO
- Usp14 (ubiquitin specific peptidase 14): enables, IBA; IEA; ISO
- Wfs1 (wolframin ER transmembrane glycoprotein): enables, ISO; IEA
- Zfand1 (zinc finger, AN1-type domain 1): enables, ISS; IEA; ISO

Genes annotated directly: enables, ISO (6):
- Adrm1
- Dnajb2 (DnaJ heat shock protein family (Hsp40) member B2)
- Id1 (inhibitor of DNA binding 1, HLH protein)
- Psmb9
- Sacs (sacsin)
- Usp13 (ubiquitin specific peptidase 13 (isopeptidase T-3))

Genes annotated directly: enables, IEA; ISO (4):
Adrm1b, Uchl5, Psmd14, Ecpas

GO term: proteasome binding
Binding to a proteasome, a large multisubunit protein complex that catalyzes protein degradation.
Identifier: GO:0070628
Parent terms: is a protein-containing complex binding
